Compounds and their targets, DGIdb
Organism: Homo sapiens

CT-2584: PCYT1B (TTD)
PROGRAMMED CELL DEATH 1 LIGAND 1: PDCD1 (GuideToPharmacology)
Cyclic compound 1: PDCD1 (TTD)
VUDALIMAB: PDCD1 (TTD)
GEPTANOLIMAB: PDCD1 (TTD)
Cyclic compound 3: PDCD1 (TTD)
PMID30107136-Compound-Example15: PDCD1 (TTD)
1,2,4-oxadiazole derivative 1: PDCD1 (TTD)
1,3,4-oxadiazole derivative 2: PDCD1 (TTD)
CC-90006: PDCD1 (TTD)
MEDI0680: PDCD1 (TTD)
ANTI-PD-1 MONOCLONAL ANTIBODY SYM021: PDCD1 (TTD)
1,2,4-oxadiazole derivative 2: PDCD1 (TTD)
1,3,4-oxadiazole derivative 1: PDCD1 (TTD)
GSK2661380: PDCD1 (TTD)
LIPUSTOBART: PDCD1 (TTD)
Cyclic compound 2: PDCD1 (TTD)
PMID30107136-Compound-Example16: PDCD1 (TTD)
EZABENLIMAB: PDCD1 (TTD); TP53 (JAX-CKB)
PIDILIZUMAB: PDCD1 (antibody, immunotherapy, inhibitor; ChEMBL, MyCancerGenome); CD274 (TTD)
AMP-224: PDCD1 (antibody, immunotherapy; MyCancerGenome, TTD)
TORIPALIMAB: PDCD1 (antibody, inhibitor; ChEMBL, GuideToPharmacology)
PENPULIMAB: PDCD1 (antibody, inhibitor; ChEMBL, GuideToPharmacology)
ZIMBERELIMAB: PDCD1 (antibody, inhibitor; ChEMBL, GuideToPharmacology)
SPARTALIZUMAB: PDCD1 (antibody, inhibitor; ChEMBL, GuideToPharmacology, TTD); BRAF (JAX-CKB); CD274 (JAX-CKB)
RETIFANLIMAB: PDCD1 (antibody, inhibitor; ChEMBL, GuideToPharmacology, TTD); CD274 (JAX-CKB)
CT-011: PDCD1 (antibody; CancerCommons, TdgClinicalTrial)
PROLGOLIMAB: PDCD1 (antibody; GuideToPharmacology)
CS-1003: PDCD1 (inhibitor; ChEMBL)
SERPLULIMAB: PDCD1 (inhibitor; ChEMBL)
BUDIGALIMAB: PDCD1 (inhibitor; ChEMBL)
FINOTONLIMAB: PDCD1 (inhibitor; ChEMBL)
PUCOTENLIMAB: PDCD1 (inhibitor; ChEMBL); CD274 (JAX-CKB)
RO-7121661: PDCD1 (inhibitor; ChEMBL); HAVCR2 (inhibitor; ChEMBL)
SASANLIMAB: PDCD1 (inhibitor; ChEMBL, TTD); CD274 (JAX-CKB)
BALSTILIMAB: PDCD1 (inhibitor; ChEMBL, TTD); CD274 (JAX-CKB)
TEBOTELIMAB: PDCD1 (inhibitor; ChEMBL, TTD); LAG3 (inhibitor; ChEMBL)
AUNP-12: PDCD1 (inhibitor; GuideToPharmacology, TTD)
RHIGM12B7: PDCD1LG2 (modulator; ChEMBL)
COMPOUND 19 [PMID: 22142545]: PDE10A (inhibitor; GuideToPharmacology)
